microRNA set: protein targeting to vacuole (GO:0006623)
Species: Homo sapiens
Database: miEAA, GO Annotations indirect mature

microRNAs (288):
hsa-let-7b-5p, hsa-let-7e-5p, hsa-miR-1-3p, hsa-miR-106b-5p, hsa-miR-10a-3p, hsa-miR-1184, hsa-miR-1193, hsa-miR-1208, hsa-miR-1226-3p, hsa-miR-124-3p, hsa-miR-1249-5p, hsa-miR-1253, hsa-miR-1275, hsa-miR-128-3p, hsa-miR-1296-3p, hsa-miR-1301-5p, hsa-miR-130a-3p, hsa-miR-130b-3p, hsa-miR-132-3p, hsa-miR-138-2-3p, hsa-miR-148a-3p, hsa-miR-148b-3p, hsa-miR-149-3p, hsa-miR-152-3p, hsa-miR-15b-5p,
hsa-miR-16-5p, hsa-miR-17-5p, hsa-miR-1825, hsa-miR-185-3p, hsa-miR-186-5p, hsa-miR-18a-3p, hsa-miR-18a-5p, hsa-miR-1908-5p, hsa-miR-1915-3p, hsa-miR-192-3p, hsa-miR-192-5p, hsa-miR-194-3p, hsa-miR-197-3p, hsa-miR-19a-3p, hsa-miR-19b-3p, hsa-miR-205-3p, hsa-miR-20a-3p, hsa-miR-20a-5p, hsa-miR-20b-5p, hsa-miR-21-5p, hsa-miR-214-5p, hsa-miR-215-5p, hsa-miR-216a-3p, hsa-miR-217-5p, hsa-miR-2355-5p,
hsa-miR-2392, hsa-miR-24-3p, hsa-miR-26a-5p, hsa-miR-26b-5p, hsa-miR-27a-3p, hsa-miR-27b-3p, hsa-miR-28-5p, hsa-miR-296-5p, hsa-miR-298, hsa-miR-301a-3p, hsa-miR-301b-3p, hsa-miR-30a-3p, hsa-miR-30a-5p, hsa-miR-30b-5p, hsa-miR-30c-5p, hsa-miR-30d-3p, hsa-miR-30d-5p, hsa-miR-30e-3p, hsa-miR-30e-5p, hsa-miR-3123, hsa-miR-3139, hsa-miR-3154, hsa-miR-3175, hsa-miR-3179, hsa-miR-3183,
hsa-miR-3187-3p, hsa-miR-3190-5p, hsa-miR-3194-3p, hsa-miR-3194-5p, hsa-miR-3202, hsa-miR-320a-3p, hsa-miR-320b, hsa-miR-320c, hsa-miR-320d, hsa-miR-323a-5p, hsa-miR-326, hsa-miR-330-3p, hsa-miR-331-3p, hsa-miR-335-5p, hsa-miR-342-5p, hsa-miR-34a-5p, hsa-miR-34c-5p, hsa-miR-3613-3p, hsa-miR-3652, hsa-miR-3665, hsa-miR-3666, hsa-miR-3667-3p, hsa-miR-3675-3p, hsa-miR-3681-3p, hsa-miR-371a-5p,
hsa-miR-371b-5p, hsa-miR-372-5p, hsa-miR-373-5p, hsa-miR-375-3p, hsa-miR-378a-3p, hsa-miR-378b, hsa-miR-378c, hsa-miR-378d, hsa-miR-378e, hsa-miR-378f, hsa-miR-378h, hsa-miR-378i, hsa-miR-383-3p, hsa-miR-3926, hsa-miR-3928-3p, hsa-miR-3934-5p, hsa-miR-3937, hsa-miR-421, hsa-miR-422a, hsa-miR-425-5p, hsa-miR-4271, hsa-miR-4276, hsa-miR-4282, hsa-miR-4284, hsa-miR-4287,
hsa-miR-4295, hsa-miR-4311, hsa-miR-4326, hsa-miR-4418, hsa-miR-4429, hsa-miR-4430, hsa-miR-4435, hsa-miR-4446-5p, hsa-miR-4447, hsa-miR-4449, hsa-miR-4472, hsa-miR-4482-3p, hsa-miR-4487, hsa-miR-4492, hsa-miR-4498, hsa-miR-449a, hsa-miR-449b-5p, hsa-miR-4514, hsa-miR-4525, hsa-miR-4534, hsa-miR-454-3p, hsa-miR-4634, hsa-miR-4638-3p, hsa-miR-4645-5p, hsa-miR-4665-5p,
hsa-miR-4671-3p, hsa-miR-4673, hsa-miR-4684-5p, hsa-miR-4685-3p, hsa-miR-4690-5p, hsa-miR-4692, hsa-miR-4695-3p, hsa-miR-4701-5p, hsa-miR-4709-5p, hsa-miR-4714-3p, hsa-miR-4723-3p, hsa-miR-4723-5p, hsa-miR-4725-3p, hsa-miR-4728-5p, hsa-miR-4731-5p, hsa-miR-4739, hsa-miR-4747-5p, hsa-miR-4755-5p, hsa-miR-4757-5p, hsa-miR-4768-3p, hsa-miR-4786-5p, hsa-miR-4797-5p, hsa-miR-4802-5p, hsa-miR-483-3p, hsa-miR-484,
hsa-miR-5001-5p, hsa-miR-5006-3p, hsa-miR-5010-5p, hsa-miR-503-5p, hsa-miR-505-5p, hsa-miR-5088-3p, hsa-miR-509-3-5p, hsa-miR-509-5p, hsa-miR-513c-5p, hsa-miR-514b-5p, hsa-miR-5189-3p, hsa-miR-518c-5p, hsa-miR-5196-5p, hsa-miR-519d-3p, hsa-miR-541-3p, hsa-miR-545-5p, hsa-miR-548s, hsa-miR-5586-3p, hsa-miR-5691, hsa-miR-5698, hsa-miR-588, hsa-miR-6077, hsa-miR-615-3p, hsa-miR-616-5p, hsa-miR-6165,
hsa-miR-625-5p, hsa-miR-642a-5p, hsa-miR-642b-5p, hsa-miR-6502-5p, hsa-miR-651-5p, hsa-miR-6510-5p, hsa-miR-6511a-3p, hsa-miR-6511b-3p, hsa-miR-6514-3p, hsa-miR-6515-5p, hsa-miR-652-3p, hsa-miR-654-5p, hsa-miR-663a, hsa-miR-665, hsa-miR-6724-5p, hsa-miR-6728-3p, hsa-miR-6731-5p, hsa-miR-6734-3p, hsa-miR-6736-3p, hsa-miR-6741-5p, hsa-miR-6744-3p, hsa-miR-6746-5p, hsa-miR-6748-5p, hsa-miR-6761-5p, hsa-miR-6764-5p,
hsa-miR-6765-3p, hsa-miR-6769a-5p, hsa-miR-6769b-3p, hsa-miR-6769b-5p, hsa-miR-6770-5p, hsa-miR-6771-3p, hsa-miR-6773-5p, hsa-miR-6777-3p, hsa-miR-6780a-3p, hsa-miR-6780b-5p, hsa-miR-6783-5p, hsa-miR-6785-5p, hsa-miR-6787-3p, hsa-miR-6787-5p, hsa-miR-6797-5p, hsa-miR-6800-3p, hsa-miR-6801-5p, hsa-miR-6804-3p, hsa-miR-6805-3p, hsa-miR-6805-5p, hsa-miR-6807-3p, hsa-miR-6808-5p, hsa-miR-6811-3p, hsa-miR-6817-3p, hsa-miR-6825-5p,
hsa-miR-6846-5p, hsa-miR-6847-3p, hsa-miR-6848-5p, hsa-miR-6849-3p, hsa-miR-6852-5p, hsa-miR-6858-3p, hsa-miR-6868-3p, hsa-miR-6870-5p, hsa-miR-6881-3p, hsa-miR-6883-5p, hsa-miR-6893-5p, hsa-miR-7-5p, hsa-miR-708-5p, hsa-miR-7106-3p, hsa-miR-7106-5p, hsa-miR-7109-3p, hsa-miR-7111-3p, hsa-miR-7111-5p, hsa-miR-7156-3p, hsa-miR-7159-3p, hsa-miR-744-5p, hsa-miR-7515, hsa-miR-759, hsa-miR-762, hsa-miR-765,
hsa-miR-769-5p, hsa-miR-7851-3p, hsa-miR-7977, hsa-miR-8082, hsa-miR-8085, hsa-miR-8485, hsa-miR-876-3p, hsa-miR-9-3p, hsa-miR-9-5p, hsa-miR-92a-2-5p, hsa-miR-92a-3p, hsa-miR-93-5p, hsa-miR-940
